microRNA set: Golgi to plasma membrane CFTR protein transport
Species: Homo sapiens
Database: miEAA, miRPathDB GO Biological process mature

microRNAs (1):
- hsa-miR-130b-3p
